# growth plate cartilage chondrocyte development (GO:0003431)

Organism: Homo sapiens
Source: miEAA, GO Annotations indirect mature

microRNAs (107):
hsa-miR-1470 hsa-miR-6809-3p hsa-miR-106b-5p hsa-miR-526b-3p hsa-miR-6808-5p hsa-miR-670-5p hsa-miR-4722-5p hsa-miR-5001-5p hsa-miR-519a-3p hsa-miR-6741-3p hsa-miR-3192-5p hsa-miR-3689c hsa-miR-6868-3p hsa-miR-6785-5p hsa-miR-4435 hsa-miR-4728-5p hsa-miR-3124-3p hsa-miR-93-5p hsa-miR-4463 hsa-miR-4803 hsa-miR-4694-5p hsa-miR-4768-5p hsa-miR-877-5p hsa-miR-4784 hsa-miR-3190-5p
hsa-miR-6810-3p hsa-miR-7-5p hsa-miR-193b-3p hsa-miR-3675-3p hsa-miR-4311 hsa-miR-3150b-3p hsa-miR-4286 hsa-miR-5006-3p hsa-miR-3916 hsa-miR-4755-5p hsa-miR-6780a-5p hsa-miR-149-3p hsa-miR-3154 hsa-miR-519c-3p hsa-miR-6883-5p hsa-miR-4469 hsa-miR-331-3p hsa-miR-151a-3p hsa-miR-196a-5p hsa-miR-4287 hsa-miR-6799-5p hsa-miR-3938 hsa-miR-3689a-3p hsa-miR-1827 hsa-miR-4499
hsa-miR-339-5p hsa-miR-1237-3p hsa-miR-650 hsa-miR-20a-5p hsa-miR-642a-5p hsa-miR-519d-3p hsa-miR-6817-3p hsa-miR-519b-3p hsa-miR-6867-3p hsa-miR-6845-3p hsa-miR-5088-3p hsa-miR-6873-3p hsa-miR-26b-5p hsa-miR-6893-5p hsa-miR-4685-3p hsa-miR-124-3p hsa-miR-7978 hsa-miR-33b-5p hsa-miR-3667-3p hsa-miR-1252-5p hsa-miR-769-5p hsa-miR-3689b-3p hsa-miR-940 hsa-miR-7113-3p hsa-miR-6833-3p
hsa-miR-6885-3p hsa-miR-3612 hsa-miR-1182 hsa-miR-4446-5p hsa-miR-193a-3p hsa-miR-3140-3p hsa-miR-6801-3p hsa-miR-6859-5p hsa-miR-30b-3p hsa-miR-762 hsa-miR-1271-5p hsa-miR-4511 hsa-miR-1273h-5p hsa-miR-33a-5p hsa-miR-6870-3p hsa-miR-4505 hsa-miR-4667-3p hsa-miR-6866-5p hsa-miR-4492 hsa-miR-20b-5p hsa-miR-4498 hsa-miR-5787 hsa-miR-6875-3p hsa-miR-106a-5p hsa-miR-96-5p
hsa-miR-183-5p hsa-miR-7106-5p hsa-miR-6779-5p hsa-miR-7110-3p hsa-miR-17-5p hsa-miR-3125 hsa-miR-1248
